Organism: Homo sapiens
Source: Enrichr library PFOCR Pathways 2023
Set type: genes read from a pathway figure of a published paper
Resource: https://pfocr.wikipathways.org/

Genes (14):
TACR1 MYL12A GLP1R ALDH3B2 OR1C1 FMO3 BCL2 RRM2 OR2B11 ADCY2 MYL12B CDC7 ERBB2 PKMYT1

Gene list: PMC6011013 F4
Study: PMC6011013
